Organism: Homo sapiens
Source: KEA3, ARCHS4.coexp library
Content: genes co-expressed with the kinase across public RNA-seq samples

Co-expressed genes (300):
ABCA9, ACCSL, ACTL8, ADAD1, ADAM32, AEBP2, AHI1, AK9, AKAP9, AKR1B15, ALG6, ALG9, ANKRD20A19P, ANKRD26, ANKRD36, ANKRD36BP2, APC, ARMC2, ASB3, ASPA, ASTN2, ASXL3, ATRX, BCL2L10, BPTF,
BTG4, CACNB2, CAPS2, CARMIL1, CATSPERG, CBR4, CCDC122, CCDC144A, CCDC148, CCDC169, CCDC171, CCDC27, CCDC30, CCDC88A, CCDC90B, CDC42BPA, CDKL5, CEP126, CEP162, CFAP206, CFAP221, CFAP58, CFAP69, CFAP92, CHD9,
CLHC1, CLK1, CLN5, CNTN4, CPE, CSNK1A1, CUL5, CYB5R5, CYP46A1, DAAM1, DCDC1, DCHS2, DCUN1D1, DCUN1D4, DDX10, DDX3P3, DELEC1, DNAI4, DNAI7, DNAJC24, DNAL1, DPPA3, DPPA5, DRC8, DYNAP,
DZIP3, EBLN1, EFCAB6, EFHC1, EIF4A3P1, EIF4E, EPPIN, ESCO2, ETNK1, EYS, FAM13A, FAM171B, FAM227A, FAM228B, FAM47E, FAM76A, FBXO15, FBXO48, FBXW12, FER, FER1L5, FOXL2NB, FRK, FSIP2, GALR1,
GCG, GDAP1, GDF9, GPBP1, GPR137C, GTF2A1L, GYG2P1, HNRNPA1P8, HPF1, HSPA4L, HTN1, HTN3, HTRA4, IER3IP1, IFT38, IFT81, IGFL4, INSL6, INTU, IQCF3, IQUB, IRAK1BP1, KANSL1L, KCNC4, KCNJ6,
KCNV1, KIR3DX1, KMT2C, KPNA7, L3MBTL4, LCLAT1, LCOR, LHFPL5, LRRC49, MAGI2, MAPK10, MAPK1IP1L, MARCHF6, MBD5, MCF2L2, MCOLN3, MGAT4C, MIER1, MIPOL1, MORF4L1, MRLN, MTPAP, MYCBPAP, MYEF2, MYO9A,
N4BP2L2, NBEA, NDUFA5, NEMF, NLRP11, NLRP13, NLRP4, NLRP9, NME7, NPAP1, NPHP1, NTRK3, NXNL2, ODF2L, OOEP, OOSP2, PAK3, PALS2, PCDHA4, PCDHGA8, PCMTD1, PCP4L1, PCSK2, PDCD6IPP2, PDE8B,
PDS5B, PHIP, PIAS2, PLCE1, PLEKHA5, POLK, POTEC, PPIP5K2, PPP1CB, PPP1R9A, PPP5D1P, PRDM5, PTEN, PUS7L, RAB3IP, RANBP17, REC114, REV3L, RGPD5, RGPD6, RIIAD1, RIN2, RO60, RPAP2, RSPRY1,
RUFY2, RYR3, SANBR, SAR1B, SASS6, SCAI, SCG3, SCG5, SDCCAG8, SEPTIN7, SHC4, SHPRH, SKP1, SLC30A8, SLC7A14, SLX4IP, SMC3, SNTG1, SOX6, SPAG16, SPATA17, SPATA6L, SPEF2, SRSF6, ST8SIA1,
STK31, STK33, STRN3, SUGT1, SUZ12P1, TBC1D19, TBL1XR1, TCF23, TCTN1, TDRD1, TEX35, TEX9, THAP5, THUMPD1, TIGD1, TLK1, TMEM14A, TMEM17, TMEM212, TMEM232, TMEM236, TMEM33, TMEM67, TNRC6B, TPCN2,
TPH2, TPRXL, TRAPPC3L, TRBV12-1, TRIM77, TRIP11, TSGA10, TSPYL1, TTC3, TTR, TUBB7P, TUBB8, TUBB8B, TUBB8P10, TUBB8P7, TUBB8P9, TUBBP5, TULP4, UBA6, UBN2, UGGT2, UNC13C, UNC80, USP12PY, USP2,
USP33, WDR17, WEE2, ZBTB20, ZDHHC15, ZDHHC21, ZNF215, ZNF233, ZNF280D, ZNF292, ZNF37A, ZNF471, ZNF483, ZNF527, ZNF568, ZNF570, ZNF626, ZNF667, ZNF814, ZNF840P, ZNF91, ZNF969P, ZNG1E, ZP2, ZSCAN30

Kinase: NEK1 (NIMA related kinase 1)
